regulation of lamellocyte differentiation (GO:0035203)
Drosophila melanogaster, FlyEnrichr library GO Biological Process 2018

Set type: genes annotated to a Gene Ontology biological process

Genes (11):
cher, CSN5, He, heix, kn, krz, lwr, N, neur, Ser, Ulp1
